WAC
Homo sapiens, miEAA, NPInter mature

microRNAs (174):
hsa-miR-552-3p, hsa-miR-34a-3p, hsa-miR-643, hsa-miR-3187-3p, hsa-miR-2115-3p, hsa-miR-1265, hsa-miR-3167, hsa-miR-551b-3p, hsa-miR-23a-3p, hsa-miR-211-5p, hsa-miR-26b-3p, hsa-miR-19a-3p, hsa-miR-7-2-3p, hsa-miR-16-1-3p, hsa-miR-424-5p, hsa-miR-452-3p, hsa-miR-138-2-3p, hsa-miR-491-3p, hsa-miR-214-3p, hsa-miR-4275, hsa-miR-2053, hsa-miR-1247-5p, hsa-miR-524-3p, hsa-miR-300, hsa-miR-130b-3p,
hsa-miR-150-3p, hsa-miR-33a-3p, hsa-miR-1283, hsa-miR-545-3p, hsa-miR-378i, hsa-miR-449b-3p, hsa-miR-19b-1-5p, hsa-miR-219a-5p, hsa-miR-335-3p, hsa-miR-2276-3p, hsa-miR-302c-3p, hsa-miR-23c, hsa-miR-195-3p, hsa-miR-3166, hsa-miR-196a-3p, hsa-miR-342-3p, hsa-miR-5590-3p, hsa-miR-142-3p, hsa-miR-125a-3p, hsa-miR-520f-3p, hsa-miR-1252-5p, hsa-miR-371a-3p, hsa-miR-4274, hsa-miR-432-3p, hsa-miR-3065-3p,
hsa-miR-590-3p, hsa-miR-657, hsa-miR-548c-3p, hsa-miR-381-3p, hsa-miR-217-5p, hsa-miR-296-3p, hsa-miR-629-3p, hsa-miR-556-3p, hsa-miR-2052, hsa-miR-151a-3p, hsa-miR-485-3p, hsa-miR-302d-3p, hsa-miR-126-3p, hsa-miR-34c-5p, hsa-miR-15b-5p, hsa-miR-4267, hsa-miR-3149, hsa-miR-27b-3p, hsa-miR-148b-3p, hsa-miR-503-3p, hsa-miR-499a-3p, hsa-miR-539-5p, hsa-miR-4310, hsa-miR-106a-3p, hsa-miR-494-3p,
hsa-miR-203a-3p, hsa-miR-19b-2-5p, hsa-miR-211-3p, hsa-miR-944, hsa-miR-4782-5p, hsa-miR-513b-5p, hsa-miR-532-3p, hsa-miR-93-3p, hsa-miR-331-3p, hsa-miR-767-3p, hsa-miR-584-5p, hsa-miR-758-3p, hsa-miR-191-3p, hsa-miR-129-2-3p, hsa-miR-146a-3p, hsa-miR-18a-3p, hsa-miR-582-3p, hsa-miR-514b-3p, hsa-miR-29b-2-5p, hsa-miR-493-5p, hsa-miR-4309, hsa-miR-520d-3p, hsa-miR-9-5p, hsa-miR-6866-3p, hsa-miR-497-3p,
hsa-miR-409-5p, hsa-miR-135a-5p, hsa-miR-378b, hsa-miR-105-3p, hsa-miR-4273, hsa-miR-125b-5p, hsa-miR-424-3p, hsa-miR-31-3p, hsa-miR-4458, hsa-miR-502-5p, hsa-miR-1257, hsa-miR-188-3p, hsa-miR-888-3p, hsa-miR-204-3p, hsa-miR-15a-3p, hsa-miR-96-3p, hsa-miR-616-3p, hsa-miR-934, hsa-miR-4327, hsa-miR-421, hsa-miR-466, hsa-miR-299-3p, hsa-miR-1279, hsa-miR-649, hsa-miR-3148,
hsa-miR-498-5p, hsa-miR-204-5p, hsa-miR-129-5p, hsa-miR-33b-3p, hsa-miR-362-5p, hsa-miR-1911-3p, hsa-miR-493-3p, hsa-miR-513c-5p, hsa-miR-670-3p, hsa-miR-760, hsa-miR-4277, hsa-miR-297, hsa-miR-302b-3p, hsa-miR-130a-3p, hsa-miR-29a-3p, hsa-miR-635, hsa-miR-4319, hsa-miR-1324, hsa-miR-4307, hsa-miR-6884-5p, hsa-miR-3147, hsa-miR-876-5p, hsa-miR-202-3p, hsa-miR-3143, hsa-miR-377-3p,
hsa-miR-218-2-3p, hsa-miR-450b-3p, hsa-miR-509-3p, hsa-miR-7-1-3p, hsa-miR-218-1-3p, hsa-miR-500b-5p, hsa-miR-345-5p, hsa-miR-23b-3p, hsa-miR-187-3p, hsa-miR-1306-3p, hsa-miR-449a, hsa-miR-483-3p, hsa-miR-373-3p, hsa-miR-382-5p, hsa-miR-1301-3p, hsa-miR-378c, hsa-miR-138-1-3p, hsa-miR-29c-3p, hsa-miR-18b-5p, hsa-miR-135b-3p, hsa-miR-488-3p, hsa-miR-193b-3p, hsa-miR-501-3p, hsa-miR-3157-5p
